microRNA set: CLOCK
Species: Homo sapiens
Database: miEAA, miRTarBase mature

microRNAs (65):
hsa-miR-17-5p hsa-miR-6818-5p hsa-miR-548ar-3p hsa-miR-3122 hsa-miR-302d-5p hsa-miR-6826-5p hsa-miR-548az-3p hsa-miR-106b-5p hsa-miR-5010-3p hsa-miR-20a-5p hsa-miR-182-5p hsa-miR-450a-1-3p hsa-miR-3913-5p hsa-miR-4478 hsa-miR-548az-5p hsa-miR-515-3p hsa-miR-548a-3p hsa-miR-580-3p hsa-miR-302b-5p hsa-miR-93-5p hsa-miR-4423-3p hsa-miR-107 hsa-miR-5089-5p hsa-miR-142-3p hsa-miR-147a
hsa-miR-5583-5p hsa-miR-5582-5p hsa-miR-769-3p hsa-miR-26b-5p hsa-miR-507 hsa-miR-548f-3p hsa-miR-33b-3p hsa-miR-450b-5p hsa-miR-124-3p hsa-miR-5582-3p hsa-miR-6513-5p hsa-miR-548t-5p hsa-miR-1290 hsa-miR-519d-3p hsa-miR-450b-3p hsa-miR-21-5p hsa-miR-3680-3p hsa-miR-887-5p hsa-miR-557 hsa-miR-19a-3p hsa-miR-6728-5p hsa-miR-129-5p hsa-miR-3929 hsa-miR-19b-3p hsa-miR-552-5p
hsa-miR-2113 hsa-miR-203a-3p hsa-miR-141-3p hsa-miR-34a-5p hsa-miR-548e-3p hsa-miR-4635 hsa-miR-3129-3p hsa-miR-7703 hsa-miR-519e-3p hsa-miR-5571-5p hsa-miR-3622a-5p hsa-miR-152-3p hsa-miR-4325 hsa-miR-526b-5p hsa-miR-20b-5p
